colorectal adenoma
Xenopus tropicalis, Alliance of Genome Resources disease annotations

An intestinal benign neoplasm that has material basis in epithelial tissue of glandular origin and is located in colon and located in rectum.

Identifier: DOID:0050860
Parent terms: is a intestinal benign neoplasm; is a adenoma; is a Colorectal Neoplasms
Evidence codes: IEA electronic annotation

Associated genes (22):
- birc7 (baculoviral IAP repeat containing 7): marker via orthology, IEA based on BIRC7 (Hsa)
- txnrd3 (thioredoxin reductase 3): marker via orthology, IEA based on TXNRD3 (Hsa)
- selenos (selenoprotein S): marker via orthology, IEA based on SELENOS (Hsa)
- f5 (coagulation factor V (proaccelerin, labile factor)): marker via orthology, IEA based on F5 (Hsa)
- selenop1 (selenoprotein P1): marker via orthology, IEA based on SELENOP (Hsa)
- smad4 (SMAD family member 4): marker via orthology, IEA based on SMAD4 (Hsa)
- sephs3 (selenophosphate synthetase 3): marker via orthology, IEA based on SEPHS2 (Hsa)
- fos (FBJ murine osteosarcoma viral oncogene homolog): marker via orthology, IEA based on FOS (Hsa)
- mapk8 (mitogen-activated protein kinase 8): implicated via orthology, IEA based on MAPK8 (Hsa)
- LOC101730710 (glutathione S-transferase P 1): implicated via orthology, IEA based on GSTP1 (Hsa)
- LOC100490385 (glutathione S-transferase P 1): implicated via orthology, IEA based on GSTP1 (Hsa)
- tnfrsf1a (TNF receptor superfamily member 1A): marker via orthology, IEA based on TNFRSF1A (Hsa)
- ptch1 (patched 1): marker via orthology, IEA based on PTCH1 (Hsa)
- cyp24a1 (cytochrome P450 family 24 subfamily A member 1): implicated via orthology, IEA based on CYP24A1 (Hsa)
- jun (jun proto-oncogene): marker via orthology, IEA based on JUN (Hsa)
- gpx3 (glutathione peroxidase 3): marker via orthology, IEA based on GPX3 (Hsa)
- ttr (transthyretin): marker via orthology, IEA based on TTR (Hsa)
- gpx2 (glutathione peroxidase 2): marker via orthology, IEA based on GPX2 (Hsa)
- gstm1 (glutathione S-transferase mu 1): implicated via orthology, IEA based on GSTM1 (Hsa)
- ptgis (prostaglandin I2 (prostacyclin) synthase): implicated via orthology, IEA based on PTGIS (Hsa)
- raf1 (Raf-1 proto-oncogene, serine/threonine kinase): marker via orthology, IEA based on RAF1 (Hsa)
- ezh2 (enhancer of zeste 2 polycomb repressive complex 2 subunit): marker via orthology, IEA based on EZH2 (Hsa)
